Disease: Neu-Laxova syndrome 2
Species: Homo sapiens
Database: GenCC gene-disease validity submissions
Identifier: MONDO:0014466

Genes (1):
- PSAT1 (phosphoserine aminotransferase 1): moderate (autosomal recessive, Ambry Genetics); strong (autosomal recessive, G2P) PMID:17436247; supportive (autosomal recessive, Orphanet) PMID:25152457
